Salinibacter ruber DSM 13855: curated Gene Ontology annotations
Source: UniProt-GOA
Evidence codes: EXP inferred from experiment; ISS sequence or structural similarity

L-tryptophan catabolic process (biological process, GO:0006569)
- kynB (Kynurenine formamidase): involved in, ISS

cell redox homeostasis (biological process, GO:0045454)
- SRU_0242 (Bacilliredoxin SRU_0242): involved in, ISS
- SRU_1493 (Bacilliredoxin SRU_1493): involved in, ISS

arylformamidase activity (molecular function, GO:0004061)
- kynB: enables, ISS

homoserine O-acetyltransferase activity (molecular function, GO:0004414)
- metXA (Homoserine O-acetyltransferase): enables, EXP PMID:28581482
